Epicardial cell, Undefined
Homo sapiens, CellMarker 2.0

Papers: Modeling Human TBX5 Haploinsufficiency Predicts Regulatory Networks for Congenital Heart Disease. Developmental cell 2020 (PMID 33321106)
Tissue: Undefined
Condition: normal

Marker genes (2):
- TBX18 (T-box transcription factor 18): experiment (PMID 33321106)
- WT1 (WT1 transcription factor): experiment (PMID 33321106)
